Organism: Homo sapiens
Source: Gene Ontology annotations
Aspect: molecular function
Evidence codes: IBA biological aspect of ancestor; IDA direct assay; IEA electronic annotation; ISS sequence or structural similarity; TAS traceable author statement

Genes annotated directly (5):
- CKB: enables, TAS PMID:3034271; IDA (part of phosphocreatine biosynthetic process) PMID:8186255; IEA; ISS; 2 more
- CKM: enables, TAS PMID:3778496; IEA; ISS; IBA
- CKMT1A: enables, TAS PMID:2914937; IEA; IBA
- CKMT2: enables, TAS PMID:2324105; IEA; IBA
- MAP4K4: enables, IDA PMID:23207904

GO term: creatine kinase activity
Catalysis of the reaction: ATP + creatine = N-phosphocreatine + ADP + 2 H+.
Identifier: GO:0004111
Parent terms: is a kinase activity; is a phosphotransferase activity, nitrogenous group as acceptor
